GO term: response to methanol
Species: Rattus norvegicus
Database: Gene Ontology annotations
Description: Any process that results in a change in state or activity of a cell or an organism (in terms of movement, secretion, enzyme production, gene expression, etc.) as a result of a methanol stimulus.
Identifier: GO:0033986
Parent terms: is a response to alcohol
Aspect: biological process
Evidence codes: IDA direct assay

Genes annotated directly (1):
- Serpina1 (serpin family A member 1): involved in, IDA PMID:10478824
